AKAP2 (Homo sapiens): relations recorded in MSigDB transcription factor motif sets

AKAP2 has its expression controlled by CBFA2T2; CBFA2T3; CEBPA; CRX; LEF1; NF1; PITX2; REPIN1; TFAP4; ZBTB18.